# phosphotransferase activity, alcohol group as acceptor

Organism: Dictyostelium discoideum
Source: Gene Ontology annotations
Aspect: molecular function
Further genes annotated only to more specific terms: 355
Evidence codes: IEA electronic annotation

Catalysis of the transfer of a phosphorus-containing group from one compound (donor) to an alcohol group (acceptor).

Genes annotated directly: enables, IEA (6):
DDB_G0278551 DDB_G0280371 DDB_G0285145 dhak galK glk

Identifier: GO:0016773
Parent terms: is a transferase activity, transferring phosphorus-containing groups
Child terms with annotated genes: tRNA 2'-phosphotransferase activity (1); NAD+ kinase activity (2); adenylylsulfate kinase activity (1); dephospho-CoA kinase activity (2); ATP-dependent diacylglycerol kinase activity (2); dolichol kinase activity (2); ethanolamine kinase activity (2); galactokinase activity (2); glycerol kinase activity (2); glycerone kinase activity (1); hexokinase activity (3); ketohexokinase activity (1); mevalonate kinase activity (1); pantothenate kinase activity (1); protein kinase activity (292); pyruvate kinase activity (1); ribokinase activity (1); phosphofructokinase activity (3); pyridoxal kinase activity (1); sphingosine kinase activity (3); glycerate kinase activity (1); nucleoside kinase activity (5); glycerate 2-kinase activity (1); ADP-specific glucokinase activity (1); gluconokinase activity (1); glucosamine kinase activity (1); nucleoside phosphotransferase activity (1); fucokinase activity (1); triokinase activity (1); polynucleotide 5'-hydroxyl-kinase activity (4); inositol tetrakisphosphate kinase activity (3); inositol trisphosphate kinase activity (3); phosphatidylinositol kinase activity (21); inositol pentakisphosphate kinase activity (1)
